MP_IMPAIRED_CONTEXTUAL_CONDITIONING_BEHAVIOR
Mus musculus, MSigDB 2026.2.Mm, Mammalian Phenotype Ontology

decrease in the ability of an animal to learn and remember an association between an aversive experience (the unconditioned stimulus (US), usually a shock) and the neutral, unchanging environment (the conditioned stimulus (CS), or the environmental context in this case)

Exact source: MP:0009454

Members (102):
Acss2 Adarb2 Ap4e1 Arc Arx Atp1a3 Atrx Babam1 Bbs4 C1ql3 Camk2b Camk4 Carf Ccdc88a Cdc14b Cdkl5 Chrm3 Chrna2 Clptm1 Comt Cpne6 Crbn Ctnnb1 Dipk1c Efna3
Ehmt1 Eif4g1 Esr2 Fgf13 Ftsj1 Fuca1 Gabbr2 Gatad2b Git1 Gmppa Gnpat Gpr75 Gria1 Grin2a Grn Hmbox1 Homer1 Hspa4 Insyn1 Itm2b Itsn1 Kansl1 Kcnab2 Kcnt1 Kdm5c
Kif17 Kif4 Klf9 Kmt2d Ksr1 Lrrn4 Mapt Matr3 Mecp2 Mmp9 Myt1l Nexmif Nlgn2 Nlgn3 Nrep Nrn1 Nsmf Pgap4 Pgbd5 Phf6 Phf8 Pogz Prkab1 Ptchd1 Rasgrf1
Rnf19a Rps23rg1 Scn1a Shank3 Shisa7 Slc25a18 Slc2a1 Slc6a8 Sorbs2 Sp4 Stx1a Tcf4 Tmem108 Tmem35a Trpv1 Tspan7 Tubg1 Ube2a Ube3a Ubl7 Uhrf2 Upf3b Wwc1 Ythdf1 Zdhhc5
Zfp804a Zic2
